Vascular endothelial cells in Spleen
Homo sapiens, Enrichr library Descartes Cell Types and Tissue 2021

Set type: marker genes of a cell type
Resource: https://descartes.brotmanbaty.org/bbi/human-gene-expression-during-development/

Genes (52):
- ADAMTSL1 (ADAMTS like 1)
- ADGRL4 (adhesion G protein-coupled receptor L4)
- AFAP1L1 (actin filament associated protein 1 like 1)
- ALG1L6P (ALG1 like 6, pseudogene)
- BTNL9 (butyrophilin like 9)
- CALCR (calcitonin receptor)
- CALCRL (calcitonin receptor like receptor)
- CHRM3 (cholinergic receptor muscarinic 3)
- CHRNA7 (cholinergic receptor nicotinic alpha 7 subunit)
- CIMAP1D (CIMAP1 family member D)
- CYYR1 (cysteine and tyrosine rich 1)
- DGKE (diacylglycerol kinase epsilon)
- EEF1A1P31 (eukaryotic translation elongation factor 1 alpha 1 pseudogene 31)
- ERG (ETS transcription factor ERG)
- FAP (fibroblast activation protein alpha)
- FGF12 (fibroblast growth factor 12)
- GABBR2 (gamma-aminobutyric acid type B receptor subunit 2)
- GALNT18 (polypeptide N-acetylgalactosaminyltransferase 18)
- GCOM1 (GCOM1, MYZAP-POLR2M combined locus)
- GREB1L (GREB1 like retinoic acid receptor coactivator)
- HECW2 (HECT, C2 and WW domain containing E3 ubiquitin protein ligase 2)
- HOXD3 (homeobox D3)
- KIAA1671 (KIAA1671)
- KLHL4 (kelch like family member 4)
- LINC00693 (long independently transcribed non-coding RNA 693)
- LINC01545 (long independently transcribed non-coding RNA 1545)
- LRIG3 (leucine rich repeats and immunoglobulin like domains 3)
- MAGI1 (membrane associated guanylate kinase, WW and PDZ domain containing 1)
- MAGI1-IT1 (MAGI1 intronic transcript 1)
- MECOM (MDS1 and EVI1 complex locus)
- MYRIP (myosin VIIA and Rab interacting protein)
- NOSTRIN (nitric oxide synthase trafficking)
- OR5G5P (olfactory receptor family 5 subfamily G member 5 pseudogene)
- PROX1-AS1 (PROX1 antisense RNA 1)
- PRSS48 (serine protease 48)
- PTCHD4 (patched domain containing 4)
- PTPRB (protein tyrosine phosphatase receptor type B)
- RAPGEF5 (Rap guanine nucleotide exchange factor 5)
- RFX8 (regulatory factor X8)
- RGS7BP (regulator of G protein signaling 7 binding protein)
- SIPA1L1 (signal induced proliferation associated 1 like 1)
- SLC5A4 (solute carrier family 5 member 4)
- SNCAIP (synuclein alpha interacting protein)
- SNOU13
- SNTG1 (syntrophin gamma 1)
- STAB2 (stabilin 2)
- TACR1 (tachykinin receptor 1)
- THSD7A (thrombospondin type 1 domain containing 7A)
- TMEM233 (transmembrane protein 233)
- TRPM6 (transient receptor potential cation channel subfamily M member 6)
- UNC80 (unc-80 subunit of NALCN channel complex)
- ZNF503-AS1 (ZNF503 antisense RNA 1)
